# Growth failure

Organism: Homo sapiens
Source: Enrichr library DisGeNET
Set type: genes associated with a disease
Resource: https://www.disgenet.org

Genes (211):
ABCD4, ACACA, ACTB, ACTG1, ADSL, AGK, ALOX12B, ALOXE3, ANTXR1, AP1S1, ATP6V0A4, AVP, BCOR, BRAF, BRF1, CAMKMT, CC2D2A, CCDC8, CD55, CENPT, CLCN7, CLP1, CLPB, COG4, COL7A1,
CSF2, CSH1, CSH2, CTNS, CUL7, CYB5R3, CYP11B2, CYP19A1, CYP27B1, CYP2R1, DCHS1, DGUOK, DHCR7, DPYD, DPYS, DSG1, DST, DUOXA2, EIF2S3, ELAC2, ELP1, EPG5, ERCC1, ERCC6, EXOSC3,
FANCB, FANCM, FAR1, FARS2, FAT4, FBXL4, FGFR3, FOXG1, FOXRED1, FTCD, G6PC3, GH1, GHR, GLYCTK, GNAS, GRB10, GUCY2D, HADH, HIC1, HLCS, HMGA2, HMOX1, HTRA2, IGF1, IGF1R,
IGF2, IGFALS, IGFBP3, IGHD, IL21, IL2RG, IL6, IYD, KIF7, KRAS, KRT14, KRT5, LBX1, LIAS, LIG4, LINS1, LIPA, LMNA, LPIN2, LRBA, MALT1, MAN2B1, MASP1, MED18, MMUT,
MOCS1, MOCS2, MPLKIP, MRPS22, MSC, MYC, MYMK, MYO5B, NAA10, NDST1, NDUFA1, NDUFA11, NDUFAF1, NDUFAF2, NDUFAF3, NDUFAF4, NDUFAF5, NDUFB3, NDUFB9, NDUFS1, NDUFS2, NDUFS3, NDUFS4, NDUFS6, NDUFV1,
NDUFV2, NEXMIF, NHEJ1, NHP2, NKX2-5, NLRP1, NLRP3, NOD2, NPHP1, NPHP4, NPHS1, NR3C1, NTN1, NUBPL, OFD1, PAFAH1B1, PAH, PAX8, PGBD3, PHGDH, PHKA2, PHKG2, PIGO, PIGY, PLF,
PNPT1, POU1F1, PPM1B, PPP4R1, PREPL, PROP1, PRPS1, RAD51, RBBP8, RBCK1, RECQL4, REN, RMRP, RPGRIP1L, RPL5, RPS10, SAR1B, SDS, SH3PXD2B, SHOX, SIN3A, SLC10A2, SLC17A5, SLC25A13, SLC26A3,
SLC34A3, SLC3A1, SLC4A4, SLC5A5, SMG9, SNX10, SOD1, SPR, STAT5B, STING1, SUCLG1, TAFAZZIN, TAT, TBCE, TBR1, TCIRG1, TFPI, THRA, TIMMDC1, TMEM126B, TMEM237, TMEM67, TNFSF11, TRHR, TSPYL1,
UBE3B, UQCC3, VDR, WDR20, WFS1, WNT4, XRCC2, XRCC4, YARS2, YWHAE, ZBTB24
